Gene set: protein transmembrane transporter activity (GO:0008320)
Species: Caenorhabditis elegans
Database: WormEnrichr library GO Molecular Function GeneRIF Predicted zscore
Set type: genes predicted for the term from their co-expression with genes already linked to it

Genes (200):
aat-5 abts-3 acy-1 acy-2 acy-3 aex-3 apt-9 arcp-1 atgp-1 avr-14 B0198.3 bam-2 bug-1 C14A4.12 C26D10.6 C29H12.6 cab-1 cah-2 cal-4 camt-1 ccb-1 cdka-1 ceh-18 cest-19 cha-1
che-12 cka-2 ckr-2 clh-2 clip-1 cmk-1 cpna-5 cutl-15 dgk-1 dgk-5 DH11.5 dlk-1 dmsr-1 dmsr-8 dop-5 dyc-1 egl-19 egl-2 egl-8 exc-5 exc-7 exp-2 F10E7.9 F21D12.3 F28E10.1
F32B5.7 F42C5.9 F54E4.3 F54G2.1 F57C7.4 feh-1 fmil-1 frm-3 gar-2 gbb-1 gbb-2 glc-3 glr-1 glr-5 gpa-7 gpcp-1 gpr-158 gsa-1 H01G02.3 H10E21.5 H11E01.3 hif-1 hlh-30 ida-1 ilcr-1
inx-1 jip-1 jnk-1 jph-1 K02F2.5 K05F1.6 K09F5.6 kcc-2 kcnl-1 kin-1 kin-2 kin-29 klp-4 lad-2 lec-3 lev-10 lgc-39 lgc-4 lge-1 lim-9 lin-14 lin-2 lntl-1 madd-4 marc-5
mec-1 mec-18 mec-2 mfsd-6 mig-39 mpz-1 ncx-4 nep-11 nep-21 nep-26 nhr-1 nlg-1 nlp-99 npr-2 nrx-1 nssp-70 pde-1 pde-4 pdfr-1 pef-1 pghm-1 pitp-1 plc-1 plx-2 ptl-1
ptp-1 ptp-3 ptr-5 qui-1 rab-3 rbf-1 rgs-6 rhgf-1 rig-3 rpy-1 rrc-1 sad-1 saeg-1 sbt-1 scd-2 seb-3 sem-4 shk-1 shl-1 sipa-1 slo-1 slo-2 snf-11 sng-1 snt-4
soc-2 sol-1 spv-1 syd-1 syg-1 T12A7.2 T13H5.1 T28D6.4 T28D6.5 tag-180 tax-6 tbc-16 tbc-7 tom-1 tpa-1 trk-1 twk-17 twk-43 tyra-3 unc-1 unc-10 unc-103 unc-104 unc-13 unc-14
unc-18 unc-2 unc-25 unc-36 unc-41 unc-43 unc-49 unc-53 unc-58 unc-7 unc-73 unc-77 unc-79 unc-80 unc-82 unc-86 unc-9 W03G11.4 W05H12.1 Y64G10A.7 Y73F8A.5 Y9C2UA.1 ZC581.9 zfh-2 ZK265.7
